CIRCULATING LEPTIN LEVELS ADJUSTED FOR BMI
Homo sapiens, Enrichr library GWAS Catalog 2025

Set type: genes mapped to variants associated with a trait
Resource: https://www.ebi.ac.uk/gwas

Genes (9):
- ACTL9 (actin like 9)
- CCNL1 (cyclin L1)
- COBLL1 (cordon-bleu WH2 repeat protein like 1)
- GCKR (glucokinase regulator)
- KLF14 (KLF transcription factor 14)
- KLHL31 (kelch like family member 31)
- LEP (leptin)
- SLC32A1 (solute carrier family 32 member 1)
- ZNF800 (zinc finger protein 800)
